abnormal fibroblast physiology
Mus musculus, Mouse Genome Informatics, Mammalian Phenotype annotations of single-gene genotypes

any functional anomaly in the cellular physiological processes carried out by a fibroblast cell population

Identifier: MP:0020414
Parent terms: is a abnormal cell physiology
Child terms with annotated genes: abnormal fibroblast proliferation (156); abnormal fibroblast migration (45); abnormal fibroblast apoptosis (51)

Genes whose perturbation gives this phenotype (28):
- Lzts1 (leucine zipper, putative tumor suppressor 1): Lzts1<tm1Cro>/Lzts1<tm1Cro> PMID:17349584
- Rragc (Ras-related GTP binding C): Rragc<em1Efe>/Rragc<+> PMID:34260908
- Kif13b (kinesin family member 13B): Kif13b<Gt(AF0005)Wtsi>/Kif13b<Gt(AF0005)Wtsi> PMID:31487503
- Fen1 (flap structure specific endonuclease 1): Fen1<tm1Bhsh>/Fen1<tm1Bhsh> PMID:17283043
- Fanci (Fanconi anemia, complementation group I): Fanci<tm1.1Itl>/Fanci<tm1.1Itl> PMID:31219578
- Arpc3 (actin related protein 2/3 complex, subunit 3): Arpc3<Gt(XG476)Byg>/Arpc3<Gt(XG476)Byg> PMID:22492726
- Ikbke (inhibitor of kappaB kinase epsilon): Ikbke<tm1Tman>/Ikbke<tm1Tman> PMID:17332413
- Rnf152 (ring finger protein 152): Rnf152<em1Pwa>/Rnf152<em1Pwa> PMID:30514904
- Smdt1 (single-pass membrane protein with aspartate rich tail 1): Smdt1<em2Fink>/Smdt1<em2Fink> PMID:32017711
- Calr (calreticulin): Calr<tm1.1Osb>/Calr<tm1.1Osb> PMID:26388295
- Rangrf (RAN guanine nucleotide release factor): Rangrf<tm1.1Tke>/Rangrf<tm1.1Tke> PMID:35533905
- Fscn1 (fascin actin-bundling protein 1): Fscn1<Gt(OST124903)Lex>/Fscn1<Gt(OST124903)Lex> PMID:19343791
- Trim40 (tripartite motif-containing 40): Trim40<em1Caox>/Trim40<em1Caox> PMID:29117565
- Rhbdf2 (rhomboid 5 homolog 2): Rhbdf2<cub>/Rhbdf2<cub> PMID:29116018
- Usp11 (ubiquitin specific peptidase 11): Usp11<tm1Tac>/Y PMID:30733438
- Rnf149 (ring finger protein 149): Rnf149<em1Staa>/Rnf149<em1Staa> PMID:37031316
- Plekhn1 (pleckstrin homology domain containing N1): Plekhn1<tm1.1Hkon>/Plekhn1<tm1.1Hkon> PMID:27616329
- Nudt2 (nudix hydrolase 2): Nudt2<tm1a(EUCOMM)Wtsi>/Nudt2<tm1a(EUCOMM)Wtsi> PMID:34824277
- Gcn1 (GCN1 activator of EIF2AK4): Gcn1<em2Itohk>/Gcn1<em2Itohk> PMID:32324833
- Topors (topoisomerase I binding, arginine/serine-rich): Topors<Gt(DTM034)Byg>/Topors<Gt(DTM034)Byg> PMID:20429939
- BC004004 (cDNA sequence BC004004): BC004004<em1Nju>/BC004004<em1Nju> PMID:35820707
- Irak4 (interleukin-1 receptor-associated kinase 4): Irak4<tm1Gram>/Irak4<tm1Gram> PMID:17337443
- Cmtm4 (CKLF-like MARVEL transmembrane domain containing 4): Cmtm4<tm1d(EUCOMM)Wtsi>/Cmtm4<tm1d(EUCOMM)Wtsi> PMID:36271145
- Daam1 (dishevelled associated activator of morphogenesis 1): Daam1<Gt(RRT390)Byg>/Daam1<Gt(RRT390)Byg> PMID:21177343
- Larp4 (La ribonucleoprotein 4): Larp4<tm1.1Rjma>/Larp4<tm1.1Rjma> PMID:28895529
- Ehd2 (EH-domain containing 2): Ehd2<tm1.1Cbm>/Ehd2<tm1.1Cbm>
- Zfp451 (zinc finger protein 451): Zfp451<em1Ssli>/Zfp451<em1Ssli> PMID:38600524
- Shroom3 (shroom family member 3): Shroom3<Gt(ROSA53)Sor>/Shroom3<Gt(ROSA53)Sor> PMID:32511952

Further genes annotated to more specific terms (214):
Sp2 Ercc6l Map3k1 Lig1 Ybx1 Top1mt Ccdc6 Map3k7 Rb1 Mif Fzr1 Ggct Rbm3 Strip1 Lmna Pole4 Nbn Ski Mdm2 Ppp1r13l Lig4 Ip6k2 Usp22 Mrc2 Cbx2
Alg2 Shmt2 Rnaseh2b Smarcal1 Phf14 P2rx2 Ccdc8 Brca1 Rpl29 Mgst2 Dap3 Dnm1l Nono Appl1 Oga Mapkap1 Arid5b Jund Ep300 Ing1 Dph1 Igfbp7 Itgb1 Glrx3 Fndc3b
Ikbkg Kmt2a Rapgef1 Nupr1 Tnip1 Sh3glb1 Wasl Ncoa6 Atr Sdc4 Hspb1 Slc7a11 Lum Ccdc47 Flnb Mad2l1bp Npm1 Cacybp Nfe2l2 Trp53 Casp3 Txnrd2 Dkc1 Txnrd1 Hus1
Tsnax Stip1 Ptk2 Inca1 Arhgef7 Pdgfrb Mcm4 Rad54l2 Dsg2 Zfand5 Tlr4 Ehd1 Ager Rassf5 Med31 Ikbkb Sulf2 Vcl Dcc Casp7 Skil Eloa Plec Phc2 Ctc1
Mapk3 Sgpl1 Apaf1 Brca2 Med1 Acp1 Sertad2 Uimc1 Recql Sprtn Patz1 Rheb Dlc1 Pkn2 Pak2 Zyx Ncoa4 Syne2 Sod1 Ppp5c Pdgfra Birc6 Hsd11b1 Tln2 Clpp
Gadd45a Sesn2 Nfkb2 Raf1 Lats1 Bcl2l11 Slk S1pr1 Lyar Hdgfl2 Cirbp Prmt6 Fxn Myc Appl2 Schip1 Ddias Babam2 Aurkb Fdxr Usp6nl Cflar Btrc Arhgap1 Dok1
Kat2a Pcbp4 Ptges3 Trap1 Fbxo4 Gnl3 Ube2o Hint1 Eif3e Htatip2 Plp2 Kif18a Cdkn2b Ston1 Mcm9 Fbxo22 Bub1 Coro7 Gpx7 Nedd4 Cdkn1a Rbl1 Cdkn2a Skp2 Ccdc80
Rb1cc1 Rnf8 Katnb1 Egfr Palld Cav1 Fgfr3 Pml Polb Tnf Arhgef28 Ddit3 Pgp Taf4 Ndrg2 Cbx7 Fn1 Cripto Wdpcp Mcm8 Atm Pik3cb Spp1 Jun Col17a1
Cd44 Fadd Hmgn1 Aktip Sulf1 Mtss1 Dcun1d1 Sirt2 Ncoa3 Stag1 Cyld Psme3 Rhob Hat1
